microRNA set: carbohydrate metabolic process (GO:0005975)
Species: Rattus norvegicus
Database: miEAA, GO Annotations indirect mature

microRNAs (1):
- rno-miR-214-3p
